Disease: DiGeorge Syndrome
Species: Homo sapiens
Database: Comparative Toxicogenomics Database
Identifier: MESH:D004062

Marker or mechanism genes (9):
- COMT (catechol-O-methyltransferase): PMID 8886163
- CRKL (CRK like proto-oncogene, adaptor protein): PMID 16399080
- DGCR (DiGeorge syndrome chromosome region): OMIM 188400
- DGCR2 (DiGeorge syndrome critical region gene 2): OMIM 192430
- DGCR6 (DiGeorge syndrome critical region gene 6): OMIM 192430
- DGCR8 (DGCR8 microprocessor complex subunit): OMIM 192430
- ESS2 (ess-2 spliceosome associated protein): OMIM 192430
- FGF8 (fibroblast growth factor 8): PMID 16399080
- TBX1 (T-box transcription factor 1): PMID 15190012, 16399080, 17000704
